Pad1 neuroblast
Drosophila melanogaster, FlyBase phenotype annotations (phenotypic class, or the anatomical structure affected)

Neuroblast 1 of the dorsal anterior protocerebrum.

Identifier: FBbt:00005842
Parent terms: is a dorsal anterior protocerebral neuroblast

Genes whose perturbation gives this phenotype (1):
- vnd (ventral nervous system defective): vnd<6> (embryonic stage 11) PMID:17038517
